microRNA set: ALAD
Species: Homo sapiens
Database: miEAA, NPInter mature

microRNAs (24):
hsa-miR-514b-3p, hsa-miR-323a-3p, hsa-miR-665, hsa-miR-670-5p, hsa-miR-635, hsa-miR-26b-3p, hsa-miR-338-3p, hsa-miR-3168, hsa-miR-630, hsa-miR-3182, hsa-miR-516b-3p, hsa-miR-26a-1-3p, hsa-miR-376a-5p, hsa-miR-516a-3p, hsa-miR-491-3p, hsa-miR-493-5p, hsa-miR-4326, hsa-miR-2861, hsa-miR-921, hsa-miR-513c-5p, hsa-miR-629-3p, hsa-miR-517-5p, hsa-miR-148a-3p, hsa-miR-1292-5p
